Relations of Homo sapiens MAP3K14 in curated interaction databases, through Pathway Commons

MAP3K14 interacts with ACTG1 (IntAct) [PMID 14743216]; AIMP1 (IntAct/BioGRID) [PMID 30833792]; AKAP8L (IntAct/BioGRID) [PMID 32707033]; ALPL (HPRD) [PMID 15208311]; ANXA7 (IntAct/BioGRID) [PMID 30833792]; ARHGEF2 (IntAct/BioGRID) [PMID 30833792]; ARRB1 (HPRD) [PMID 15173580]; ARRB2 (IntAct/BioGRID/HPRD) [PMID 15173580, 17620599]; ASPH (IntAct/BioGRID) [PMID 31980649]; ATP5F1A (IntAct) [PMID 14743216]; BAG2 (IntAct/BioGRID) [PMID 14743216, 31980649]; BIRC2 (IntAct/BioGRID/HPRD) [PMID 18022362, 18997792, 18997794, 20184394, 25246529]; BIRC3 (HPRD) [PMID 18997792, 18997794]; BRCA1 (BioGRID) [PMID 25184681]; BYSL (IntAct) [PMID 14743216]; C1QBP (IntAct) [PMID 14743216]; CAD (IntAct/BioGRID) [PMID 14743216, 30833792, 31980649]; CALM2 (IntAct) [PMID 14743216]; CASP10 (IntAct/BioGRID) [PMID 11002417, 12884866]; CASP3 (IntAct/BioGRID) [PMID 25241761]; CASP8 (IntAct/BioGRID/HPRD) [PMID 11002417, 12884866]; CCDC124 (IntAct/BioGRID) [PMID 30833792]; CDC37 (IntAct/DIP/BioGRID/HPRD) [PMID 14743216, 25036637, 30833792, 31980649, 32707033]; CFLAR (BioGRID) [PMID 11002417]; CHUK (BIND/IntAct/DIP/BioGRID/HPRD) [PMID 9244310, 9346485, 9520446, 10094049, 10887201, 11278268 and 14 more].
MAP3K14 interacts with DDX18 (IntAct/BioGRID) [PMID 32707033]; DDX21 (IntAct) [PMID 14743216]; DDX3X (IntAct) [PMID 14743216]; DDX5 (IntAct) [PMID 14743216]; DDX54 (IntAct/BioGRID) [PMID 32707033]; DHX30 (IntAct/BioGRID) [PMID 31980649, 32707033]; DHX9 (IntAct) [PMID 14743216]; DNAJA1 (IntAct) [PMID 14743216]; DNAJA3 (IntAct/BioGRID) [PMID 31980649]; DNAJB6 (IntAct/BioGRID) [PMID 32707033]; DPM1 (IntAct/BioGRID) [PMID 31980649]; EBNA1BP2 (IntAct/BioGRID) [PMID 32707033]; EDAR (IntAct/HPRD) [PMID 11035039]; EEF1A1 (IntAct/BioGRID) [PMID 21900206]; EEF1E1 (IntAct/BioGRID) [PMID 30833792]; EGFR (BioGRID/HPRD) [PMID 11116146]; ELP1 (BIND/BioGRID/HPRD) [PMID 9751059]; EPRS1 (IntAct) [PMID 14743216]; EXOSC10 (IntAct) [PMID 14743216]; FAU (IntAct) [PMID 14743216]; FBL (IntAct/DIP/HPRD) [PMID 14743216]; FBXW7 (HPRD) [PMID 14743216]; FXR2 (IntAct/BioGRID) [PMID 30833792]; GAPDH (IntAct) [PMID 14743216]; GLUD1 (IntAct) [PMID 14743216].
MAP3K14 interacts with GNL3 (IntAct/BioGRID) [PMID 31980649]; GRB10 (HPRD) [PMID 12853971]; GRB14 (HPRD) [PMID 12853971]; GRB7 (HPRD) [PMID 12853971]; GRWD1 (IntAct) [PMID 14743216]; H1-0 (IntAct/BioGRID) [PMID 31980649]; H1-10 (IntAct/BioGRID) [PMID 31980649]; H1-4 (IntAct) [PMID 14743216]; HERC5 (IntAct/BioGRID) [PMID 30833792]; HNRNPA1 (IntAct) [PMID 14743216]; HNRNPF (IntAct/BioGRID) [PMID 31980649]; HNRNPM (IntAct/BioGRID) [PMID 14743216, 31980649]; HNRNPU (IntAct) [PMID 14743216]; HRAS (IntAct) [PMID 32814053]; HSP90AA1 (IntAct/DIP/BioGRID/HPRD) [PMID 14743216, 17563756, 22939624, 30833792, 31980649, 32707033]; HSP90AA5P (IntAct/BioGRID) [PMID 28514442, 33961781]; HSP90AB1 (IntAct/BioGRID/HPRD) [PMID 14743216, 22939624, 31980649, 32707033]; HSP90AB2P (IntAct/BioGRID) [PMID 30833792]; HSPA1A (BioGRID) [PMID 31980649]; HSPA1B (IntAct/BioGRID) [PMID 31980649]; HSPA1L (IntAct) [PMID 14743216]; HSPA5 (IntAct) [PMID 14743216]; HSPA6 (IntAct/BioGRID) [PMID 14743216, 31980649]; HSPA7 (IntAct/BioGRID) [PMID 31980649]; HSPA8 (IntAct/BioGRID) [PMID 14743216, 31980649].
MAP3K14 interacts with HSPA9 (IntAct) [PMID 14743216]; IARS1 (IntAct) [PMID 14743216]; IKBKB (BIND/IntAct/DIP/BioGRID/HPRD) [PMID 9346485, 9520446, 10195894, 10733566, 11278268, 14743216 and 6 more]; IKBKG (IntAct/DIP/BioGRID/HPRD) [PMID 9927690, 14743216, 28514442, 30833792, 31980649, 32707033 and 1 more]; IL1R1 (IntAct) [PMID 16286467]; ILF2 (IntAct) [PMID 14743216]; IPO5 (IntAct/BioGRID) [PMID 30833792]; IQGAP2 (IntAct/BioGRID) [PMID 30833792]; IRF3 (BioGRID) [PMID 30018345]; KPNB1 (IntAct/BioGRID) [PMID 30833792]; MAGED2 (IntAct/BioGRID) [PMID 32707033]; MAP2K4 (HPRD) [PMID 10521444]; MAP3K7 (IntAct/BioGRID/HPRD) [PMID 10094049, 10807933]; MAP3K8 (BioGRID/HPRD) [PMID 10072079, 18439422]; MAPK3 (HPRD) [PMID 12049732]; MKI67 (IntAct/BioGRID) [PMID 32707033]; MOV10 (IntAct/BioGRID) [PMID 32707033]; MTDH (IntAct/BioGRID) [PMID 30833792]; MTUS1 (IntAct/BioGRID) [PMID 31980649]; MYBBP1A (IntAct) [PMID 14743216]; NAV1 (IntAct/BioGRID) [PMID 28514442, 33961781]; NCL (IntAct) [PMID 14743216]; NFKB2 (IntAct/DIP/BioGRID/HPRD) [PMID 11239468, 14743216, 17563756, 30833792, 31980649, 32707033]; NFKBIA (BioGRID) [PMID 9751059]; NOB1 (IntAct/BioGRID) [PMID 30833792].
MAP3K14 interacts with NOC2L (IntAct/BioGRID) [PMID 32707033]; NPM1 (IntAct) [PMID 14743216]; OTUD7B (BioGRID) [PMID 33198776]; PA2G4 (IntAct/BioGRID) [PMID 30833792]; PABPC1 (IntAct) [PMID 14743216]; PDCD11 (IntAct/BioGRID) [PMID 32707033]; PEBP1 (HPRD) [PMID 11585904]; PELI3 (IntAct/BioGRID/HPRD) [PMID 12874243]; POLR1C (IntAct/BioGRID) [PMID 30833792]; POLR2B (IntAct/BioGRID) [PMID 30833792]; POLRMT (IntAct/BioGRID) [PMID 32707033]; PPAN (IntAct/BioGRID) [PMID 32707033]; PPP6R1 (IntAct/BioGRID) [PMID 30833792]; PRKRA (IntAct/BioGRID) [PMID 30833792]; PRMT5 (IntAct/BioGRID) [PMID 30833792]; PSMD14 (BioGRID) [PMID 30745168]; PTCD3 (IntAct/BioGRID) [PMID 30833792]; QARS1 (IntAct) [PMID 14743216]; RAP1B (IntAct) [PMID 14743216]; RARS1 (IntAct) [PMID 14743216]; RBM28 (IntAct/BioGRID) [PMID 32707033]; RBM34 (IntAct/BioGRID) [PMID 32707033]; REL (HPRD) [PMID 14743216]; RELA (HPRD) [PMID 14743216]; RELB (IntAct/BioGRID) [PMID 30833792].
MAP3K14 interacts with RIPK1 (BioGRID/HPRD) [PMID 11116146, 35165513]; RPL10 (IntAct/BioGRID) [PMID 14743216, 31980649]; RPL10A (IntAct/BioGRID) [PMID 14743216, 31980649]; RPL10L (IntAct/BioGRID) [PMID 14743216, 31980649]; RPL11 (IntAct) [PMID 14743216]; RPL13 (IntAct/BioGRID) [PMID 14743216, 31980649]; RPL13A (IntAct/BioGRID) [PMID 31980649]; RPL14 (IntAct/BioGRID) [PMID 14743216, 31980649]; RPL15 (IntAct/BioGRID) [PMID 31980649]; RPL18 (IntAct/BioGRID) [PMID 14743216, 31980649]; RPL18A (IntAct/BioGRID) [PMID 31980649]; RPL19 (IntAct/BioGRID) [PMID 31980649]; RPL21 (IntAct/BioGRID) [PMID 31980649]; RPL22 (IntAct) [PMID 14743216]; RPL23 (IntAct/BioGRID) [PMID 14743216, 31980649]; RPL24 (IntAct/BioGRID) [PMID 14743216, 31980649]; RPL27 (IntAct/BioGRID) [PMID 14743216, 31980649]; RPL27A (IntAct) [PMID 14743216]; RPL28 (IntAct/BioGRID) [PMID 31980649]; RPL3 (IntAct/BioGRID) [PMID 14743216, 31980649]; RPL30 (IntAct/DIP/HPRD) [PMID 14743216]; RPL32 (IntAct/BioGRID) [PMID 14743216, 31980649]; RPL34 (IntAct/BioGRID) [PMID 31980649]; RPL35 (IntAct) [PMID 14743216]; RPL35A (IntAct/BioGRID) [PMID 31980649].
MAP3K14 interacts with RPL36 (IntAct/BioGRID) [PMID 31980649]; RPL36A (IntAct/BioGRID) [PMID 31980649]; RPL37A (IntAct/BioGRID) [PMID 31980649]; RPL38 (IntAct/BioGRID) [PMID 31980649]; RPL4 (IntAct/DIP/BioGRID/HPRD) [PMID 14743216, 31980649]; RPL5 (IntAct/HPRD) [PMID 14743126, 14743216]; RPL6 (IntAct/DIP/BioGRID/HPRD) [PMID 14743216, 31980649]; RPL7 (IntAct/BioGRID) [PMID 14743216, 31980649]; RPL7A (IntAct/BioGRID) [PMID 14743216, 31980649]; RPL8 (IntAct/DIP/BioGRID/HPRD) [PMID 14743216, 31980649]; RPL9 (IntAct/BioGRID) [PMID 14743216, 31980649]; RPL9P7 (IntAct/BioGRID) [PMID 14743216, 31980649]; RPL9P8 (IntAct/BioGRID) [PMID 14743216, 31980649]; RPLP0P6 (IntAct) [PMID 14743216]; RPLP1 (IntAct/BioGRID) [PMID 30833792]; RPLP2 (IntAct) [PMID 14743216]; RPS10 (IntAct) [PMID 14743216]; RPS11 (IntAct/DIP/BioGRID/HPRD) [PMID 14743216, 31980649]; RPS12 (IntAct) [PMID 14743216]; RPS13 (IntAct/DIP/BioGRID/HPRD) [PMID 14743216, 31980649]; RPS15A (IntAct) [PMID 14743216]; RPS16 (IntAct) [PMID 14743216]; RPS17 (IntAct) [PMID 14743216]; RPS18 (IntAct/BioGRID) [PMID 14743216, 31980649]; RPS20 (IntAct) [PMID 14743216].
MAP3K14 interacts with RPS23 (IntAct) [PMID 14743216]; RPS24 (IntAct/BioGRID) [PMID 14743216, 31980649]; RPS26 (IntAct/BioGRID) [PMID 31980649]; RPS26P11 (IntAct/BioGRID) [PMID 31980649]; RPS27 (IntAct/BioGRID) [PMID 31980649]; RPS27L (IntAct/BioGRID) [PMID 30833792]; RPS3 (IntAct) [PMID 14743216]; RPS3A (IntAct) [PMID 14743216]; RPS4X (IntAct) [PMID 14743216]; RPS5 (IntAct) [PMID 14743216]; RPS6 (IntAct) [PMID 14743216]; RPS8 (IntAct) [PMID 14743216]; RPS9 (IntAct) [PMID 14743216]; RRBP1 (IntAct/BioGRID) [PMID 31980649]; RRP12 (IntAct) [PMID 14743216]; RRP1B (IntAct/BioGRID) [PMID 32707033]; RRP8 (IntAct/BioGRID) [PMID 32707033]; RSL1D1 (IntAct) [PMID 14743216]; RUVBL1 (IntAct) [PMID 14743216]; RUVBL2 (IntAct) [PMID 14743216]; RWDD1 (IntAct/BioGRID) [PMID 30833792]; SAMHD1 (IntAct/BioGRID) [PMID 30833792]; SFN (IntAct) [PMID 36931259]; SFPQ (IntAct) [PMID 14743216]; SKIC2 (IntAct/BioGRID) [PMID 30833792].
MAP3K14 interacts with SLC25A1 (IntAct/BioGRID) [PMID 31980649]; SLC25A10 (IntAct/BioGRID) [PMID 31980649]; SLC25A3 (IntAct/BioGRID) [PMID 31980649]; SLC25A4 (IntAct/BioGRID) [PMID 31980649]; SLC25A5 (IntAct/BioGRID) [PMID 31980649]; SLC25A6 (IntAct/BioGRID) [PMID 31980649]; SLC9A1 (BioGRID) [PMID 11369779]; SRPK1 (IntAct/BioGRID) [PMID 30833792]; SRSF5 (IntAct/BioGRID) [PMID 30833792]; SSB (IntAct) [PMID 14743216]; STAU1 (IntAct) [PMID 14743216]; STING1 (BioGRID) [PMID 30018345]; STMN2 (HPRD) [PMID 14743216]; STUB1 (IntAct) [PMID 14743216]; STX3 (IntAct/BioGRID) [PMID 30833792]; SURF6 (IntAct/BioGRID) [PMID 32707033]; TANK (BioGRID) [PMID 20184394]; TBK1 (IntAct) [PMID 23023393]; TECR (IntAct/BioGRID) [PMID 31980649]; TIMM13 (IntAct/BioGRID) [PMID 30833792, 31980649, 32707033]; TIMM50 (IntAct/BioGRID) [PMID 14743216, 31980649]; TIMM8A (IntAct/BioGRID) [PMID 30833792, 32707033]; TIMM8B (IntAct/BioGRID) [PMID 30833792, 32707033]; TMEM33 (IntAct/BioGRID) [PMID 31980649]; TRAF1 (BIND/BioGRID/HPRD) [PMID 9275204, 11278268, 15084608, 20385093, 23543740].
MAP3K14 interacts with TRAF2 (BIND/IntAct/DIP/BioGRID/HPRD) [PMID 9020361, 9275204, 9334169, 11278268, 15084608, 18997794 and 7 more]; TRAF3 (BIND/IntAct/BioGRID/HPRD) [PMID 9275204, 11278268, 14743216, 15084608, 15208311, 18997794 and 10 more]; TRAF5 (BIND/BioGRID/HPRD) [PMID 9275204]; TRAF6 (BIND/IntAct/BioGRID/HPRD) [PMID 9275204, 10921914, 11278268, 16286467, 25241761]; TRIM55 (BioGRID) [PMID 31391242]; TRIM63 (IntAct/BioGRID) [PMID 31391242]; TRMT1L (IntAct/BioGRID) [PMID 30833792]; TSR1 (IntAct) [PMID 14743216]; TUBA3C (IntAct) [PMID 14743216]; TUBA3D (IntAct) [PMID 14743216]; TUBB (IntAct) [PMID 14743216]; TUBB2B (IntAct) [PMID 14743216]; TUBB4A (IntAct) [PMID 14743216]; UBC (BioGRID) [PMID 20348096]; UNC45A (IntAct/BioGRID) [PMID 30833792]; USP9X (HPRD) [PMID 14743216]; UTP18 (IntAct/BioGRID) [PMID 32707033]; YBX1 (IntAct) [PMID 14743216]; YBX3 (IntAct) [PMID 14743216]; YTHDF2 (IntAct/BioGRID) [PMID 31980649, 32707033]; YWHAE (IntAct) [PMID 36931259]; ZC3HAV1 (IntAct/BioGRID) [PMID 32707033]; ZFP91 (BioGRID) [PMID 20682767]; ZFR (IntAct/BioGRID) [PMID 32707033].
MAP3K14 is in a complex with CDC37 (CORUM) [PMID 14743216]; CHUK (CORUM) [PMID 9346485, 9751059, 14743216]; ELP1 (CORUM) [PMID 9751059]; FBL (CORUM) [PMID 14743216]; FBXW7 (CORUM) [PMID 14743216]; HSP90AA1 (CORUM) [PMID 14743216]; HSP90AB1 (CORUM) [PMID 14743216]; IKBKB (CORUM) [PMID 9346485, 9751059, 14743216]; IKBKG (CORUM) [PMID 14743216]; NFKB2 (CORUM) [PMID 14743216]; NFKBIA (CORUM) [PMID 9751059]; REL (CORUM) [PMID 14743216]; RELA (CORUM) [PMID 9751059, 14743216]; RPL30 (CORUM) [PMID 14743216]; RPL4 (CORUM) [PMID 14743216]; RPL6 (CORUM) [PMID 14743216]; RPL8 (CORUM) [PMID 14743216]; RPS11 (CORUM) [PMID 14743216]; RPS13 (CORUM) [PMID 14743216]; SEC16A (CORUM) [PMID 14743216]; USP2 (CORUM) [PMID 14743216].